TRIB1 (Homo sapiens): relations recorded in curated interaction databases

TRIB1 interacts with ACACA (BioGRID) [PMID 34128473]; ALOX12 (BIND/IntAct/BioGRID/HPRD) [PMID 10727209]; ATF6 (BioGRID) [PMID 33961781]; BECN1 (IntAct/BioGRID) [PMID 26496610]; CEBPA (IntAct/DIP/BioGRID) [PMID 26455797, 30254053, 30692133]; CEBPB (IntAct/BioGRID) [PMID 17724128, 30254053]; CEBPD (BioGRID) [PMID 30254053]; CEBPE (BioGRID) [PMID 30254053]; COP1 (IntAct/BioGRID) [PMID 25117710, 27041596, 28089446, 28514442, 29296815, 30692133 and 2 more]; DDB1 (IntAct/BioGRID) [PMID 32707033]; DET1 (IntAct/BioGRID) [PMID 28514442, 32707033, 33961781]; ELAVL1 (BioGRID) [PMID 19322201]; FBXW8 (BioGRID) [PMID 34478796]; FOS (IntAct/BioGRID) [PMID 25609649, 35140242]; FOSB (BioGRID) [PMID 33961781]; FOSL1 (BioGRID) [PMID 33961781]; FOSL2 (IntAct/BioGRID) [PMID 26186194, 28514442, 33961781]; HNRNPA1L2 (IntAct/BioGRID) [PMID 26496610]; HOXA7 (BioGRID) [PMID 27041596]; HSPB8 (BioGRID) [PMID 33961781]; INHBE (BioGRID) [PMID 33961781]; ISCA1 (IntAct/BioGRID) [PMID 28514442, 33961781]; JUNB (IntAct/BioGRID) [PMID 28514442]; KLC2 (BioGRID) [PMID 34432492]; LLGL1 (IntAct/BioGRID) [PMID 26496610].
TRIB1 interacts with MALT1 (IntAct/BioGRID) [PMID 28514442, 33961781]; MAP2K1 (IntAct/HPRD) [PMID 15299019]; MAP2K4 (IntAct/HPRD) [PMID 15299019]; MAP2K7 (HPRD) [PMID 15299019]; MAX (BIND) [PMID 12808131]; MLXIPL (BioGRID) [PMID 34461288]; MORC3 (IntAct/BioGRID) [PMID 26496610]; MYC (BIND) [PMID 12808131]; NHP2 (BioGRID) [PMID 33852194]; PCDH1 (IntAct/BioGRID) [PMID 26496610]; PDE8A (IntAct/BioGRID) [PMID 32707033]; PECR (IntAct/BioGRID) [PMID 28514442, 33961781]; PLXNA1 (HPRD) [PMID 14977921]; RASSF8 (IntAct/BioGRID) [PMID 26496610]; SLAIN2 (IntAct/BioGRID) [PMID 26496610]; STK17B (IntAct/BioGRID) [PMID 26496610]; STK40 (IntAct/BioGRID) [PMID 25852190, 26186194, 28514442, 32707033, 33961781]; TAF1 (BIND) [PMID 12808131]; TOP3B (BioGRID) [PMID 35748872]; TRIB2 (IntAct/BioGRID) [PMID 28514442, 33961781]; TSPY2 (BioGRID) [PMID 33961781]; UBE2D2 (IntAct) [PMID 15741320]; UBE2E1 (IntAct/BioGRID) [PMID 28514442, 33961781]; UBXN6 (BioGRID) [PMID 33961781]; VIRMA (BioGRID) [PMID 29507755].